Organism: Homo sapiens
Source: Enrichr library Rummagene transcription factors
Set type: gene sets mined from supplementary tables of open-access papers
Resource: https://rummagene.com/

Genes (11):
HSD3B1, HSD3B2, RUNX1, AHNAK, SORL1, TNFRSF19, HCAR1, GREB1, SLC2A1, XYLT1, IGF2

Gene set: PMC6169732-NIHMS77178-supplement-Table S3.xlsx-Genes Activated By TRPS1-GeneSymbol TRPS1
Study: PMC6169732
